Cell type: T cell, Placenta
Species: Homo sapiens
Database: CellMarker 2.0
Cell Ontology: CL:0000084
Papers: Integrative single-cell and cell-free plasma RNA transcriptomics elucidates placental cellular dynamics. Proceedings of the National Academy of Sciences of the United States of America 2017 (PMID 28830992) | SARS-CoV2 vertical transmission with adverse effects on the newborn revealed through integrated immunohistochemical, electron microscopy and molecular analyses of Placenta. EBioMedicine 2020 (PMID 32818801) | Altered Levels of Decidual Immune Cell Subsets in Fetal Growth Restriction, Stillbirth, and Placental Pathology. Frontiers in immunology 2020 (PMID 32973787)
Tissue: Placenta
Condition: normal

Marker genes (3):
- CD3: experiment (PMID 32818801, 32973787)
- CD3G (CD3 gamma subunit of T-cell receptor complex): single-cell sequencing (PMID 28830992)
- GZMA (granzyme A): single-cell sequencing (PMID 28830992)
